Organism: Homo sapiens
Source: Enrichr library Cancer Cell Line Encyclopedia
Set type: genes highly expressed in a cancer cell line relative to other lines
Resource: https://portals.broadinstitute.org/ccle/home

Genes (80):
- ACMSD (aminocarboxymuconate semialdehyde decarboxylase)
- ADAMTS9 (ADAM metallopeptidase with thrombospondin type 1 motif 9)
- ADGRB3 (adhesion G protein-coupled receptor B3)
- ADHFE1 (alcohol dehydrogenase iron containing 1)
- ATP6V1A (ATPase H+ transporting V1 subunit A)
- BCO1 (beta-carotene oxygenase 1)
- CCDC198 (coiled-coil domain containing 198)
- CCM2L (CCM2 like scaffold protein)
- CDH16 (cadherin 16)
- CNTN4 (contactin 4)
- COL26A1 (collagen type XXVI alpha 1 chain)
- DACH2 (dachshund family transcription factor 2)
- DIP2C-AS1 (DIP2C antisense RNA 1)
- DNAI4 (dynein axonemal intermediate chain 4)
- EMX2OS (EMX2 opposite strand/antisense RNA)
- ENDOU (endonuclease, poly(U) specific)
- EPB41L4A-DT (EPB41L4A divergent transcript)
- ERLN (endoregulin)
- FABP3 (fatty acid binding protein 3)
- FGF18 (fibroblast growth factor 18)
- FLJ21369
- GUCA1C (guanylate cyclase activator 1C)
- HOXA2 (homeobox A2)
- HOXB8 (homeobox B8)
- KANSL1L (KAT8 regulatory NSL complex subunit 1 like)
- KCNH3 (potassium voltage-gated channel subfamily H member 3)
- KCNIP1 (potassium voltage-gated channel interacting protein 1)
- KCNV1 (potassium voltage-gated channel modifier subfamily V member 1)
- KCP (kielin cysteine rich BMP regulator)
- KLHL14 (kelch like family member 14)
- LAMB2P1 (laminin subunit beta 2 pseudogene 1)
- LINC00173 (long independently transcribed non-coding RNA 173)
- LINC00472 (long independently transcribed non-coding RNA 472)
- LOC100133039
- LOC100505601
- LOC100506125
- LOC100506421
- LOC100507634 (uncharacterized LOC100507634)
- LOC283392
- LOC285943
- LOC388630
- LOC723809
- MEGF9 (multiple EGF like domains 9)
- MOGAT1 (monoacylglycerol O-acyltransferase 1)
- MON2 (MON2 regulator of endosome-to-Golgi trafficking)
- MYOM3 (myomesin 3)
- OR7D2 (olfactory receptor family 7 subfamily D member 2)
- OSBPL10 (oxysterol binding protein like 10)
- PAX8 (paired box 8)
- PCDH20 (protocadherin 20)
- PLA1A (phospholipase A1 member A)
- PLXNB1 (plexin B1)
- POU3F3 (POU class 3 homeobox 3)
- PSORS1C3 (psoriasis susceptibility 1 candidate 3)
- RAPGEF3 (Rap guanine nucleotide exchange factor 3)
- RASSF9 (Ras association domain family member 9)
- RSPH14 (radial spoke head 14 homolog)
- S100A1 (S100 calcium binding protein A1)
- SALL1 (spalt like transcription factor 1)
- SCIN (scinderin)
- SEMA3G (semaphorin 3G)
- SEMA6A (semaphorin 6A)
- SHISA3 (shisa family member 3)
- SIM1 (SIM bHLH transcription factor 1)
- SLC3A1 (solute carrier family 3 member 1)
- SLC47A2 (solute carrier family 47 member 2)
- SLC5A9 (solute carrier family 5 member 9)
- SLC6A12 (solute carrier family 6 member 12)
- SLC6A13 (solute carrier family 6 member 13)
- SPON1 (spondin 1)
- SST (somatostatin)
- TBCD (tubulin folding cofactor D)
- TINAG (tubulointerstitial nephritis antigen)
- TMEM252 (transmembrane protein 252)
- TMEM37 (transmembrane protein 37)
- TRHDE (thyrotropin releasing hormone degrading enzyme)
- TSPAN12 (tetraspanin 12)
- UGT1A6 (UDP glucuronosyltransferase family 1 member A6)
- WDFY3-AS2 (WDFY3 antisense RNA 2)
- ZNF780A (zinc finger protein 780A)

Set: HEC1B ENDOMETRIUM
